# nucleoside import across plasma membrane

Organism: Rattus norvegicus
Source: Gene Ontology annotations
Aspect: biological process
Evidence codes: ISO sequence orthology; ISS sequence or structural similarity

The directed movement of nucleoside from outside of a cell, across the plasma membrane and into the cytosol.

Genes annotated directly (1):
- Slc28a1 (solute carrier family 28 member 1): involved in, ISS; ISO

Identifier: GO:0180015
Parent terms: is a import across plasma membrane; is a nucleoside transmembrane transport
